# Efavirenz

Organism: Homo sapiens
Source: Enrichr library PhenGenI Association 2021
Set type: genes mapped to variants associated with a trait
Resource: https://www.ncbi.nlm.nih.gov/gap/phegeni

Genes (55):
PGAM1P1 CDCA2 LINC01164 FAM167A ACTBL2 RPL3P4 TCERG1L MCFD2 NRSN1 PGAM1P12 BLK LINC00944 MIR1469 LINC01119 BCL11B SLC37A4 SHISA9 MANEA OPRM1 TIAM1 HNRNPA1P58 GPR79P PIGN LINC00343 ERCC4
IFT81 CASC17 ALX4 FRA10AC1 LINC00299 CCNC CIBAR1 LINC01152 LOC101928766 IQCJ DGKG LARP7P4 KRT18P50 RPL7AP38 RPL31P39 GRM8 PCM1 EBF2 HMGB3P20 RNA5SP144 AKR1B1P6 THEMIS3P TSTD3P CRYGS PIK3C2A
ATP2A2 DAOA IGSF10 LGI1 CAMK1D
